positive regulation of macrophage colony-stimulating factor signaling pathway
Macaca mulatta, Gene Ontology annotations

Any process that activates or increases the frequency, rate or extent of macrophage colony-stimulating factor signaling pathway.

Identifier: GO:1902228
Synonyms: positive regulation of M-CSF signaling pathway; positive regulation of macrophage colony-stimulating factor signalling pathway; up regulation of M-CSF signaling pathway; up regulation of macrophage colony-stimulating factor signaling pathway; up regulation of macrophage colony-stimulating factor signalling pathway; up-regulation of M-CSF signaling pathway
Parent terms: is a positive regulation of cytokine-mediated signaling pathway; is a regulation of macrophage colony-stimulating factor signaling pathway
Regulates: positively regulates macrophage colony-stimulating factor signaling pathway
Aspect: biological process
Evidence codes: IEA electronic annotation

Genes annotated directly (1):
- CSF1 (colony stimulating factor 1): involved in, IEA
